Organism: Homo sapiens
Source: ChEA3 tissue library, brain
Content: genes co-expressed with the factor in samples of this tissue

Co-expressed genes (300):
AC109638.1 DDX43P2 BSNDP3 DUX4L33 KRT71 KRT8P35 CDH16 RP11-797J4.1 BTRC RP11-719L21.1 PTCHD3 ST7 RP11-355I22.8 ATP6V1G1P2 RP11-527L4.9 CBX3P2 RPS15AP18 RP11-12N13.1 NBPF6 CSNK1G1 FAM8A2P RP11-537I16.2 NPR2 RP11-119D9.4 GCH1
ENPP7P3 OSTN AC213203.1 PTPRE IL17REL DUXAP8 UBQLN4 RP11-506K19.1 OR3A3 FAM25A CTD-2547E10.6 UGT2A3 RP11-351O2.2 LGALS9DP AF011889.5 SLC5A6 CTD-2182N23.1 TSSK1B RP11-215A19.2 LA16C-60H5.7 OOSP1 RP11-588H23.5 RP11-403I13.9 PSMC1P13 UGT2B17
RP11-382B18.5 RP11-403I13.4 RP11-192I24.1 C3orf85 AC093724.2 XXBAC-BPG181B23.6 AC055876.1 SAA2-SAA4 TECTA TP53TG3D RP11-496I2.5 IFITM4P RP11-497J7.1 AC027682.1 RP11-10L12.2 SLC66A1LP IGHG4 OR6E1P RP5-944M2.4 CNPY4 RP11-885B4.2 KRTAP5-2 SCAMP1 SERTM2 AC007389.1
PIK3R6 RP3-465N24.5 C11orf97 CSPG4P5 RP11-788A1.1 NEURL4 MRPS31P4 RP1-73A14.1 ADGRF5P2 SLC25A6P4 RP11-392E22.5 DMBT1 RNASE2 ASCL5 ACSM4 RP11-100G15.10 CLDN34 RP11-369J21.13 TP53TG3 IGHG2 RP11-69H7.2 CD48 ZBTB45P1 CEACAM20 MBL3P
RP11-672F9.1 SLC26A10P OR2C3 NLRP3P1 ABCB1 ST3GAL1P1 ZC2HC1B IGKV1OR-3 OR5P1P GJB4 TXNP6 MUC12 AC018755.18 TRPC5OS CSPG4P10 CICP24 MMP12 RP11-20P5.2 AL008723.1 CTD-2285G11.1 RPSAP35 ZNF705A GRIFIN RP11-249L12.1 RP11-368M16.7
REG3A SYT14P1 GS1-259H13.13 DEFB109B PVALEF RP11-343C2.9 SNAPC5P1 GLUD1P6 CCDC85C ALPI RP11-486O13.5 NECAP1P2 OR5BK1P RPL7P20 TMEM139 RNASE3 ARSL RP1-172N19.1 KRT13 NEFL AL590763.16 AC005041.11 RP11-32B5.2 IGLC1 ZNF280B
OR5BT1P CD177P1 RP11-402P6.9 SPINK7 CYP4A22 AC023908.1 ETF1P1 SNRPGP4 RP11-1223D19.2 CDX1 CCDC179 KRT6C AL589743.1 RP11-495P10.10 KRT4 OR5AH1P GAS2L1P2 RP11-368M16.5 RP11-106M3.2 RP11-392E22.9 SLFNL1 SLC25A3P1 SETP17 CSAG1 RP11-546B8.6
RP13-608F4.5 GPR79P RP11-141C7.5 FAM90A24 ACSM5P1 MAZ RP11-303G3.6 CADM3 VENTXP7 GUCY2C MAL2 YTHDF3 NSUN3 TAF13P2 RPL23AP1 SLC38A3 FER1L6 AC011998.4 CRNN COG6 SNX18P26 FERD3L DEFB109A CDX2 CDK3
COX6CP7 RFPL1 BDKRB2 RP11-175I6.1 RP11-903H12.5 RP11-58C22.1 CALML3 AC138028.1 RP11-403P17.5 RP11-402G3.3 DEFB129 PINK1 NF1P5 RP11-100G15.12 KIAA0040 RP4-809F18.1 C1QBPP2 BMS1P7 NXPH4 JAG2 FAM91A3P SEC16B NBEAP3 LRRIQ3 AC015922.7
VPS11 LGALS9 PRSS2 LYPD8 SELENON RP11-402P6.13 LILRA3 RP11-23J9.6 RP11-403F21.4 RP11-301M17.1 GOLGA8M RP11-760D2.10 RP11-131M6.1 F11 AC010642.2 RP11-84A14.6 PPP1R9B RP11-690I21.3 CSPG4P11 GPR139 TNFAIP6 RP11-577N1.2 RP11-402G3.5 IGKJ2 METTL15
RP11-605P22.1 TMEM256P2 AC073063.10 DNHD1 UOX RP11-798K23.5 PDZK1P1 OR2A9P C1QTNF3-AMACR MGAM2 GAL3ST2 FIGNL2 SFTA2 AC004381.8 FMO2 YEATS2 OR7E2P INTU FCGR1A LY6D DCST2 AC097374.2 OVOL1 XAB2 RP11-50E11.2
TSSK5P TRIM31 SLC9A3 SLC25A24P1 GJA5 KCNK4 SLC6A21P GAPDHP76 DEFB109D PFN1P4 RP11-508N22.9 INHCAP IL6 PARP3 ISY1-RAB43 SEC31A CH17-478G19.2 OPLAH RP11-763B22.3 FOXF1 IFNWP19 RP11-123K3.4 FAM238A TMEM132A CARD11

Transcription factor: ALX3 (ALX homeobox 3)
